Gene list: LCLC-103H
Species: Homo sapiens
Database: Harmonizome dataset GDSC Cell Line Gene Expression Profiles
Description: disease: carcinoma, large cell (Cell Line Ontology, CLO_0007282)
Set type: cell line
Association: gene-cell line associations by differential expression of gene across cell lines
Measurement: gene expression by microarray

High expression (110):
- FBXO22 (F-box protein 22)
- TRIO (trio Rho guanine nucleotide exchange factor)
- WDR45 (WD repeat domain 45)
- RANGAP1 (Ran GTPase activating protein 1)
- RALA (RAS like proto-oncogene A)
- KCTD5 (potassium channel tetramerization domain containing 5)
- ABLIM3 (actin binding LIM protein family member 3)
- EIF6 (eukaryotic translation initiation factor 6)
- FKBP15 (FKBP prolyl isomerase family member 15)
- VAC14 (VAC14 component of PIKFYVE complex)
- VARS1 (valyl-tRNA synthetase 1)
- PEX6 (peroxisomal biogenesis factor 6)
- SPANXC (SPANX family member C)
- CNN1 (calponin 1)
- DMRT1 (doublesex and mab-3 related transcription factor 1)
- MRPS16 (mitochondrial ribosomal protein S16)
- DPM2 (dolichyl-phosphate mannosyltransferase subunit 2, regulatory)
- OPTN (optineurin)
- TNFRSF9 (TNF receptor superfamily member 9)
- NELFE (negative elongation factor complex member E)
- DYSF (dysferlin)
- CRLF2 (cytokine receptor like factor 2)
- NMT2 (N-myristoyltransferase 2)
- MAGEB2 (MAGE family member B2)
- STX4 (syntaxin 4)
- CDA (cytidine deaminase)
- SNAPC1 (small nuclear RNA activating complex polypeptide 1)
- TFE3 (transcription factor binding to IGHM enhancer 3)
- NXF2 (nuclear RNA export factor 2)
- RIC8A (RIC8 guanine nucleotide exchange factor A)
- CDCP1 (CUB domain containing protein 1)
- RCL1 (RNA terminal phosphate cyclase like 1)
- CTAG2 (cancer/testis antigen 2)
- CAMTA2 (calmodulin binding transcription activator 2)
- GPN1 (GPN-loop GTPase 1)
- RRAGA (Ras related GTP binding A)
- TLN1 (talin 1)
- MRPS10 (mitochondrial ribosomal protein S10)
- TARS1 (threonyl-tRNA synthetase 1)
- ECD (ecdysoneless cell cycle regulator)
- ICE1 (interactor of little elongation complex ELL subunit 1)
- PUM3 (pumilio RNA binding family member 3)
- LHFPL2 (LHFPL tetraspan subfamily member 2)
- CYLD (CYLD lysine 63 deubiquitinase)
- PSG9 (pregnancy specific beta-1-glycoprotein 9)
- BRD9 (bromodomain containing 9)
- WDR46 (WD repeat domain 46)
- GTPBP2 (GTP binding protein 2)
- CTH (cystathionine gamma-lyase)
- KIFC3 (kinesin family member C3)
- AATF (apoptosis antagonizing transcription factor)
- NDRG4 (NDRG family member 4)
- EXOC3 (exocyst complex component 3)
- NUDC (nuclear distribution C, dynein complex regulator)
- TNFRSF12A (TNF receptor superfamily member 12A)
- ZPR1 (ZPR1 zinc finger)
- PKIG (cAMP-dependent protein kinase inhibitor gamma)
- RIPOR1 (RHO family interacting cell polarization regulator 1)
- NPPB (natriuretic peptide B)
- CDC37L1 (cell division cycle 37 like 1, HSP90 cochaperone)
- PAPPA2 (pappalysin 2)
- SERPINE1 (serpin family E member 1)
- GFPT2 (glutamine--fructose-6-phosphate transaminase 2)
- DOCK9 (dedicator of cytokinesis 9)
- REPS2 (RALBP1 associated Eps domain containing 2)
- DROSHA (drosha ribonuclease III)
- SERPINB6 (serpin family B member 6)
- MAGEA11 (MAGE family member A11)
- CCT5 (chaperonin containing TCP1 subunit 5)
- PLIN2 (perilipin 2)
- BMS1 (BMS1 ribosome biogenesis factor)
- EDC3 (enhancer of mRNA decapping 3)
- CRADD (CARD and death domain containing adaptor protein)
- CCDC22 (CCC complex scaffolding subunit CCDC22)
- DAXX (death domain associated protein)
- MRPS18B (mitochondrial ribosomal protein S18B)
- RRAD (RRAD, Ras related glycolysis inhibitor and calcium channel regulator)
- RING1 (ring finger protein 1)
- NOC4L (nucleolar complex associated 4 homolog)
- TMEM14B (transmembrane protein 14B)
- EPHB2 (EPH receptor B2)
- MOCS1 (molybdenum cofactor synthesis 1)
- CEP250 (centrosomal protein 250)
- SAR1B (secretion associated Ras related GTPase 1B)
- ADAM12 (ADAM metallopeptidase domain 12)
- NRBP1 (nuclear receptor binding protein 1)
- UPP1 (uridine phosphorylase 1)
- SERPINB8 (serpin family B member 8)
- FOSL1 (FOS like 1, AP-1 transcription factor subunit)
- MRPS18A (mitochondrial ribosomal protein S18A)
- RPL23AP7 (ribosomal protein L23a pseudogene 7)
- PRDM4 (PR/SET domain 4)
- WDR70 (WD repeat domain 70)
- PFDN6 (prefoldin subunit 6)
- HARS2 (histidyl-tRNA synthetase 2, mitochondrial)
- OLAH (oleoyl-ACP hydrolase)
- SCAND1 (SCAN domain containing 1)
- NME7 (NME/NM23 family member 7)
- LRRC61 (leucine rich repeat containing 61)
- GTF2IRD1 (GTF2I repeat domain containing 1)
- UBE2Z (ubiquitin conjugating enzyme E2 Z)
- IL1RAPL1 (interleukin 1 receptor accessory protein like 1)
- PSG7 (pregnancy specific beta-1-glycoprotein 7)
- RUSC2 (RUN and SH3 domain containing 2)
- MRPL28 (mitochondrial ribosomal protein L28)
- SKIC2 (SKI2 subunit of superkiller complex)
- ME3 (malic enzyme 3)
- PSG6 (pregnancy specific beta-1-glycoprotein 6)
- LRRC8E (leucine rich repeat containing 8 VRAC subunit E)
- HGS (hepatocyte growth factor-regulated tyrosine kinase substrate)

Low expression (246):
RBX1, ATP2B2, CRKL, SACM1L, SCYL3, OPRPN, STRN, SLC10A1, IFT74, ATXN10, CIZ1, CYP2A13, SLC25A17, AP1G1, LATS1, TAS2R14, TSPYL5, GGT5, CST1, DDX17, CARD9, SLC22A17, PCDHGC3, KANK3, ART3,
RPGRIP1, ADH6, ITGAL, H3-3A, NTRK1, NHLH2, DRP2, MSTN, SLC3A1, CLDN18, ST13, FOXE1, SAP18, HIC1, H4C1, TULP2, NELFCD, GP2, SH2D3C, NUP50, DRD3, GGA2, LHCGR, ZNF10, RPE65,
SEMG1, MASP1, HPD, NRXN2, SLC6A5, TAF5L, TMPRSS11D, PRDM10, OXT, PI4KA, HOXA11, TIA1, FSHB, CYP2F1, GAB1, THAP7, VIPR2, GIMAP5, GNA13, GNRH1, KLHL22, CLSTN2, SLC10A2, CBFA2T3, ZNF135,
GPR18, GCM1, CKM, GLP2R, CDHR2, ADAM3A, BMP10, PTTG2, CBLIF, CYSLTR2, GFI1B, SNRPN, LGR5, CTSG, EIF4A2, EFNA3, SLC6A14, DCUN1D2, CXCR6, GPD1, SACK1E, RIC3, POU3F3, PITPNB, PSPC1,
CREBZF, MS4A6A, PCF11, SCAF4, KIR2DS2, FN3K, YJU2B, IVNS1ABP, PDS5B, CDX2, COXFA4, MAPK10, FLJ11710, GPR88, CNKSR2, TUBB1, IGHG1, SYN3, HIC2, CD27, NPHP1, ATOH1, TNRC6B, FAAH, IL36R,
CHGA, VSX1, CDH6, BMP8A, GPR173, DBP, PPA2, TAS2R3, CYP19A1, UTF1, PTH2R, AKR1C4, HOXA4, ANGEL1, DLX5, SF3B1, EI24, DGKQ, NKX6-1, THRB, PNN, RPS28, LRRTM2, KIR2DL2, ADAM20,
SSTR1, MCAT, NDST4, ALAS2, CACNA1B, RANBP1, ATP2A1, NTN1, IRGC, TRGV7, KRT33B, FRAS1, PUM2, DCUN1D1, KLK10, SERPINC1, FNDC3A, RGS6, KLF15, HPX, EPS15P1, DEFA5, OR7A10, HTN1, NCAPD3,
S100A7, BHMT2, FNTB, LMBRD1, PCOTH, CLEC4A, CD160, GCLC, HMGXB4, UGT2B15, CXXC4, CAPN3, TLR1, FHL5, PLEKHH3, LCE2B, MEFV, ABCD1, KCNK7, CDH20, CCT8L2, GUCY2D, EPHX3, DCLK2, RAB11B,
MAGEF1, PSORS1C2, IL18RAP, SEMG2, TNNI1, CACNA2D2, RBM4, NAB2, ZNF143, FGFBP1, GNRH2, SUGP1, GPR32, KRT3, RAB3A, CA7, CLC, CAMK1G, CFP, FOXD3, POU2AF1, PLN, MYL2, FBLN2, ADRA2A,
ZNF471, RBPJL, CEACAM6, ADH1B, ERCC5, MRPL57, G6PC1, SLC7A10, RPS11, CYBB, ADARB2, KLK8, PLXDC1, SENP7, RBP4, GPR87, GRIP1, GP9, ST8SIA2, DNAH9, NPPA
